Gene set: GOBP_POSITIVE_REGULATION_OF_RESPONSE_TO_NUTRIENT_LEVELS
Species: Mus musculus
Database: MSigDB 2026.2.Mm, GO biological process
Description: positive regulation of response to nutrient levels
Exact source: GO:0032109

Members (7):
- Agrp (agouti related neuropeptide)
- Ghrl (ghrelin)
- Ghsr (growth hormone secretagogue receptor)
- Npy (neuropeptide Y)
- Nr1h4 (nuclear receptor subfamily 1, group H, member 4)
- Oprm1 (opioid receptor, mu 1)
- Or4m1 (olfactory receptor family 4 subfamily M member 1)
